# oocyte/zygote/embryo maturation arrest 14

Organism: Homo sapiens
Source: Rat Genome Database disease ontology annotations
Evidence codes: IAGP association of genotype and phenotype

An oocyte/zygote/embryo maturation arrest that is characterized by female infertility due to oocyte maturation arrest, fertilization failure, and/or early embryonic arrest and that has material basis in homozygous or compound heterozygous mutation in the CDC20 gene on chromosome 1p34.2.

Genes annotated directly (1):
- CDC20 (cell division cycle 20): IAGP from ClinVar; IAGP from OMIM; IAGP from ClinVar PMID:25741868

Identifier: DOID:0061316
Synonyms: oocyte maturation defect 14; OOMD14; OZEMA14
Parent terms: is a autosomal recessive disease; is a oocyte/zygote/embryo maturation arrest; is a Female Infertility
